Compound: LEVOMENTHOL
Species: Homo sapiens
Database: Probes & Drugs

Targets (13):
- TRPV3 (transient receptor potential cation channel subfamily V member 3): activator, inducer
- CACNA1D (calcium voltage-gated channel subunit alpha1 D): antagonist
- CACNB1 (calcium voltage-gated channel auxiliary subunit beta 1): antagonist
- CACNA1S (calcium voltage-gated channel subunit alpha1 S): antagonist
- CACNB3 (calcium voltage-gated channel auxiliary subunit beta 3): antagonist
- OPRK1 (opioid receptor kappa 1): agonist
- CACNB4 (calcium voltage-gated channel auxiliary subunit beta 4): antagonist
- CACNA1F (calcium voltage-gated channel subunit alpha1 F): antagonist
- CACNB2 (calcium voltage-gated channel auxiliary subunit beta 2): antagonist
- CACNA1C (calcium voltage-gated channel subunit alpha1 C): cellular pActivity 4.13
- TRPA1 (transient receptor potential cation channel subfamily A member 1): partial agonist, inducer, inhibitor, antagonist; biochemical pActivity 4.25; cellular pActivity 4.02
- CACNA1A (calcium voltage-gated channel subunit alpha1 A): antagonist
- TRPM8 (transient receptor potential cation channel subfamily M member 8): activator, inducer, agonist, partial agonist; biochemical pActivity 4.6; cellular pActivity 5.21
